Set: lymphocytes
Species: Homo sapiens
Database: Harmonizome dataset GAD Gene-Disease Associations
Set type: disease
Association: gene-disease associations curated from genetic association studies
Measurement: genetic association by data aggregation from genome-wide association and other genetic association studies

Genes (43):
PCDHGB3, EHD4, TCF12, PCDHGA9, PCDHGA7, CFAP54, F13A1, ZNF567, PCDHGA4, PCDHGB1, FBXO11, PCDHGC5, PCDHGB7, PCDHGA12, PCDHGB4, UNC13C, PCDHGA10, PCDHGB2, GLIS3, NGFR, SLC24A3, PCDHGA5, PCDHGC4, PCDHGA8, PCDHGA6,
MYO10, SGMS1, PCDHGA1, NEBL, UNC5C, PCDHGB6, PTPRD, PCDHGB5, ABL1, EGFLAM, PCDHGA3, TUSC3, ADARB1, ARSB, PCDHGC3, NEGR1, PCDHGA11, PCDHGA2
